Organism: Escherichia coli K-12
Source: Gene Ontology annotations
Aspect: molecular function
Evidence codes: EXP inferred from experiment; IBA biological aspect of ancestor; IC inferred by curator; IEA electronic annotation; IMP mutant phenotype; ISO sequence orthology; ISS sequence or structural similarity

Genes annotated directly (4):
- atoA (acetyl-CoA:acetoacetyl-CoA transferase subunit beta): enables, EXP PMID:1103739; EXP PMID:1103741; EXP PMID:3025185; IMP PMID:4563344; 1 more
- atoD (acetyl-CoA:acetoacetyl-CoA transferase subunit alpha): enables, EXP PMID:1103739; EXP PMID:1103741; EXP PMID:3025185; IEA
- scpC (propionyl-CoA:succinate CoA transferase): enables, IEA; IBA
- ydiF (putative acetate-CoA transferase YdiF): enables, IC PMID:16253988; IEA; ISS; ISO PMID:16253988

GO term: acetate CoA-transferase activity
Catalysis of the reaction: an acyl-CoA + acetate = a carboxylate + acetyl-CoA.
Identifier: GO:0008775
Parent terms: is a CoA-transferase activity
